Organism: Homo sapiens
Source: Enrichr library Rare Diseases GeneRIF Gene Lists
Set type: genes associated with a disease
Resource: https://www.ncbi.nlm.nih.gov/gene/about-generif

Genes (35):
AARS2, ACO2, ATP1A3, C19orf12, CACNA1A, CASK, CCDC88A, DCTN1, DDHD2, EIF2B5, GFM2, ITPA, KIF1A, MT-ATP6, MT-ND3, MT-ND6, MT-TW, MTRFR, NKX6-2, OPA1, PANK2, PLP1, POLR3A, RARS2, SCYL1,
SERAC1, SLC25A46, SLC52A2, SLC52A3, SPG7, SPINK1, SURF1, TMEM126A, TPP1, ZNHIT3

Gene list: Encephalopathy progressive optic atrophy
